craniofrontonasal syndrome
Homo sapiens, Harmonizome dataset DISEASES Text-mining Gene-Disease Association Evidence Scores

OMIM mapping confirmed by DO. [SN]. (Human Disease Ontology, DOID_14737)

Set type: disease
Association: gene-disease associations from automated text-mining of biomedical literature
Measurement: association by text-mining

Genes (21):
EFNB1 PJA1 ALX3 ALX1 NCK2 STARD8 EFNA2 EPHB2 EFNB2 OPHN1 ALX4 PTPN13 NHERF1 EPHB4 SP7 EPHA2 EDA CALB2 FGFR3 GJA1 FGFR2
